Organism: Homo sapiens
Source: Enrichr library Cancer Cell Line Encyclopedia
Set type: genes highly expressed in a cancer cell line relative to other lines
Resource: https://portals.broadinstitute.org/ccle/home

Genes (119):
- SLC44A5 (solute carrier family 44 member 5)
- CATSPER2 (cation channel sperm associated 2)
- ADAMTS20 (ADAM metallopeptidase with thrombospondin type 1 motif 20)
- IQCH (IQ motif containing H)
- SACK1C (scaffolding CK1 anchoring protein C)
- FGF19 (fibroblast growth factor 19)
- BTAF1 (B-TFIID TATA-box binding protein associated factor 1)
- KDM2A (lysine demethylase 2A)
- LOC284751
- RASIP1 (Ras interacting protein 1)
- LMLN (leishmanolysin like peptidase)
- ZNF750 (zinc finger protein 750)
- CARD18 (caspase recruitment domain family member 18)
- ALS2CL (ALS2 C-terminal like)
- ADAM8 (ADAM metallopeptidase domain 8)
- IL1A (interleukin 1 alpha)
- S100A3 (S100 calcium binding protein A3)
- TENM1 (teneurin transmembrane protein 1)
- KRT6A (keratin 6A)
- AGAP11 (ArfGAP with GTPase domain, ankyrin repeat and PH domain 11)
- CFAP20DC (CFAP20 domain containing)
- CYP4F11 (cytochrome P450 family 4 subfamily F member 11)
- DENND2C (DENN domain containing 2C)
- ITGB6 (integrin subunit beta 6)
- LOC440944
- GJB6 (gap junction protein beta 6)
- NAA11 (N-alpha-acetyltransferase 11, NatA catalytic subunit)
- SLCO1B1 (solute carrier organic anion transporter family member 1B1)
- GUSBP1 (GUSB pseudogene 1)
- CNTNAP4 (contactin associated protein family member 4)
- SOX7 (SRY-box transcription factor 7)
- SPG7 (SPG7 matrix AAA peptidase subunit, paraplegin)
- XK (X-linked Kx blood group antigen, Kell and VPS13A binding protein)
- LOC100507086
- BOLL (boule RNA binding protein)
- COX6B2 (cytochrome c oxidase subunit 6B2)
- LOC440993
- BEST4 (bestrophin 4)
- SLC47A2 (solute carrier family 47 member 2)
- COL17A1 (collagen type XVII alpha 1 chain)
- USO1 (USO1 vesicle transport factor)
- SREBF1 (sterol regulatory element binding transcription factor 1)
- TKFC (triokinase and FMN cyclase)
- ERP44 (endoplasmic reticulum protein 44)
- ANKRD13D (ankyrin repeat domain 13D)
- CALML3 (calmodulin like 3)
- CYSRT1 (cysteine rich tail 1)
- FUT1 (fucosyltransferase 1 (H blood group))
- GDPD2 (glycerophosphodiester phosphodiesterase domain containing 2)
- CCN6 (cellular communication network factor 6)
- LOC338817
- GPR107 (G protein-coupled receptor 107)
- SEMA4B (semaphorin 4B)
- HTR2C (5-hydroxytryptamine receptor 2C)
- MIR205 (microRNA 205)
- GJB5 (gap junction protein beta 5)
- SLCO1A2 (solute carrier organic anion transporter family member 1A2)
- SLC3A2 (solute carrier family 3 member 2)
- TP63 (tumor protein p63)
- DHRS9 (dehydrogenase/reductase 9)
- TMEM87A (transmembrane protein 87A)
- CRIPAK
- TM2D1 (TM2 domain containing 1)
- UVSSA (UV stimulated scaffold protein A)
- LRRC8A (leucine rich repeat containing 8 VRAC subunit A)
- MMP13 (matrix metallopeptidase 13)
- LOC400655
- AGBL2 (AGBL carboxypeptidase 2)
- PLCB3 (phospholipase C beta 3)
- MMP28 (matrix metallopeptidase 28)
- LOC100216546
- TP53AIP1 (tumor protein p53 regulated apoptosis inducing protein 1)
- TMC7 (transmembrane channel like 7)
- ABCB11 (ATP binding cassette subfamily B member 11)
- LOC221442
- LOC100505664
- EFNB1 (ephrin B1)
- OR6B1 (olfactory receptor family 6 subfamily B member 1)
- SPTLC1 (serine palmitoyltransferase long chain base subunit 1)
- LOC100506797
- LOXL4 (lysyl oxidase like 4)
- WNT7A (Wnt family member 7A)
- C8orf44 (chromosome 8 putative open reading frame 44)
- MUC4 (mucin 4, cell surface associated)
- ADAMTSL4 (ADAMTS like 4)
- PTPRU (protein tyrosine phosphatase receptor type U)
- GABRG2 (gamma-aminobutyric acid type A receptor subunit gamma2)
- REEP4 (receptor accessory protein 4)
- IRF6 (interferon regulatory factor 6)
- SERPINB13 (serpin family B member 13)
- LOC284080
- LY6D (lymphocyte antigen 6 family member D)
- DSG3 (desmoglein 3)
- HAL (histidine ammonia-lyase)
- COL7A1 (collagen type VII alpha 1 chain)
- MYH16 (myosin heavy chain 16)
- ANO1 (anoctamin 1)
- RCE1 (Ras converting CAAX endopeptidase 1)
- ENDOU (endonuclease, poly(U) specific)
- TMEM67 (transmembrane protein 67)
- RBM4 (RNA binding motif protein 4)
- SNCG (synuclein gamma)
- PMFBP1 (polyamine modulated factor 1 binding protein 1)
- SEC62 (SEC62 preprotein translocation factor)
- IFNE (interferon epsilon)
- IQGAP3 (IQ motif containing GTPase activating protein 3)
- MON2 (MON2 regulator of endosome-to-Golgi trafficking)
- LMBRD2 (LMBR1 domain containing 2)
- ACVR1C (activin A receptor type 1C)
- METTL25B (methyltransferase like 25B)
- TGM1 (transglutaminase 1)
- IGFL1 (IGF like family member 1)
- STEAP4 (STEAP4 metalloreductase)
- FAT2 (FAT atypical cadherin 2)
- SAMD8 (sterile alpha motif domain containing 8)
- LOC643529
- HS3ST1 (heparan sulfate-glucosamine 3-sulfotransferase 1)
- RAPGEF3 (Rap guanine nucleotide exchange factor 3)
- LOC100506582

Gene list: VMCUB1 URINARY TRACT
